# regulation of T cell receptor signaling pathway

Organism: Homo sapiens
Source: miEAA, miRPathDB GO Biological process mature

microRNAs (2):
hsa-miR-182-5p, hsa-miR-668-3p
